Organism: Homo sapiens
Source: Harmonizome dataset Pathway Commons Protein-Protein Interactions
Set type: interacting protein
Association: protein-protein associations from low-throughput or high-throughput protein-protein interaction data
Measurement: association by data aggregation

Genes (274):
EIF4B, POTEKP, FASN, ALYREF, CENPF, THRAP3, IGF2BP1, H1-10, EEF2, DDX5, IRS4, LEO1, CTPS1, AURKB, PRKCD, AP2A2, NAA10, JAK1, SERBP1, PDE4D, RPS6, RPL14, LBR, NPM1, CHUK,
TCOF1, TUBB3, POLR1A, SPTBN1, CDK4, SPTAN1, PRKCI, RANGAP1, VCP, SRRM2, TAB1, CCT6A, ARRB2, MYO1C, MOB1A, HSPA6, CLTB, NOLC1, HSPA1B, PKM, CPNE1, SP1, RPLP0, CAMK2D, YWHAB,
DHX15, TUBB2A, TUBA1A, PRMT5, RPL35A, RPL19, DBN1, HSPA8, RNF40, MAPK1, CAPZA1, RAB11FIP5, CLNS1A, H2AX, NCKAP1, ARF1, PRP4K, ERH, PIK3C2A, PRMT1, H1-2, CDK7, YWHAG, HNRNPF, RHOA,
S100A9, MYH10, KCNAB1, CDK3, C1QBP, STAT1, SPINDOC, RPL7, CDK13, DKC1, CAPZA2, ZRANB2, SPIN1, SF3B2, ARHGEF11, COPRS, ACTB, EEF1A1, AFDN, HDAC2, TUBA8, NSUN2, SCYL2, AP3D1, RPL6,
WEE1, MAP3K14, HNRNPK, RPL3, TUBA3C, RPS7, IRAK1, H1-1, MYOCD, FBL, RPL18, NUCLEOLIN, RPS4X, CUL5, SAG, SDHA, EPB41L3, RNF20, RPS17, BOLA2, POLR1C, EIF2AK4, RPL15, PTK2B, CTTN,
AP2B1, RPL22, POLR1B, PAK5, RPN2, GDI2, RPL28, RPL35, PFKFB3, DDX1, AP2A1, RPL21, EEF1D, BCLAF1, POLR1F, RPS3A, PPM1A, PPIA, NOP56, DDX3X, PABPC1, RPLP2, CSNK1E, TRIM28, PABPC4,
RPLP1, POLR2E, YBX3, RPL11, MAP3K7, LIMA1, DCD, PTBP1, RPS13, UBB, TULP3, YWHAQ, ARR3, CSNK1D, DYNC1H1, BSN, CSN2, EIF3E, CAPN1, MAP3K1, GSN, SDC3, PPM1B, ARHGAP17, HNRNPU,
ACTC1, PPP1R12A, RPL12, H2BC17, YWHAH, FLNA, SNRPD2, LIMD1, CLTA, SFN, HNRNPC, RPL4, TMPO, HNRNPH1, SF3B3, HSP90AB1, ILF3, PHKA2, RPS19, TUBB4B, SPIN3, PRKAR1A, HNRNPH2, P4HB, ARHGEF12,
HSPA5, RBM10, HNRNPA1, AP3B2, SFPQ, SNRPD1, YBX1, PI4KA, RPL36, LRP11, NOP10, G3BP2, TUBA1C, MYH9, ACTBL2, RPL30, ARPC5L, STK38, HNRNPD, ILF2, PPP2R1A, YWHAE, RPS3, ANXA2, MYL6,
YWHAZ, ACTG2, HNRNPR, WDR77, CTNND1, MCM3, ARHGEF6, UBA52, HSPA1L, RPL7A, NAP1L1, PABPC3, SRPK2, TRPV4, VPS35, TUBB4A, PIK3R4, CLIC1, RPL31, RPL26, CSNK2A1, CFL1, MAP1B, CTNNA1, SF3B1,
RPS8, GAPDH, CSNK1A1L, H2AC21, KPNB1, TUBA4A, NONO, XRCC5, XRCC6, HNRNPM, EEF1A2, ARRB1, HTATSF1, EFTUD2, TMOD3, WDR26, DGKZ, VIM, RPA1, UBR5, DGKE, NKTR, CALM1, HNRNPA0

Gene list: ARHGAP21
Rho GTPase activating protein 21. ARHGAP21 functions preferentially as a GTPase-activating protein (GAP) for CDC42 (MIM 116952) and regulates the ARP2/3 complex (MIM 604221) and F-actin dynamics at the Golgi through control of CDC42 activity (Dubois et al., 2005 [PubMed 15793564]).[supplied by OMIM, Mar 2008] (NCBI Entrez Gene Database, 57584)
Link: http://www.ncbi.nlm.nih.gov/gene/57584
